Organism: Homo sapiens
Source: ChEA3 tissue library, retina
Content: genes co-expressed with the factor in samples of this tissue

Co-expressed genes (300):
ZNF57, DERL2, SPG21, PIGN, IMPACT, NUDT7, NSFL1C, PSEN1, CTC-435M10.3, LPCAT3, FBXO7, ZNF222, RP11-468E2.1, RP4-539M6.19, PEX12, AXIN2, NXN, RP11-326A19.5, DESI2, SRR, METTL9, KYAT3, SDF2, NEDD4L, MRPL45,
CNIH1, COQ9, ASB12, ZCCHC3, SMG8, GCSHP5, SAP30BP, KRT10-AS1, TRAPPC2L, TSPAN6, ERGIC3, TTLL4, TMEM164, NCOA4, ZNF416, RNFT1, DUSP4, SSR2, SDC2, B9D1, SLC45A2, RPL39, NANOS1, TATDN2, TEX2,
ATRAID, PLD5, SLC39A6, RP11-572P18.1, YBEY, ALDH9A1, RAB38, RPL26, TIGD7, PRMT6, EPHX3, TGDS, OSTC, EPB41L4B, MRPS6, STK24, GABARAP, TMEM147, AAR2, LINC03040, TMEM98, RP11-134F2.8, SERPINE3, SLC19A1, RFTN1,
NFE2L3P1, IDH2, SERPINF1, PIGS, RAB27A, ANAPC13, HSD17B4, BEST1, KATNA1, GULP1, SOSTDC1, SLC46A1, TNFRSF14, ADSS1, MFRP, N4BP1, RPL41, DAAM2, GGA2, EIF3D, ERMN, TMEM135, GSPT2, BMP7, KLHDC8B,
VGLL4, UBE2G1, ZNF511-PRAP1, IL13RA2, TMEM125, COPZ1, GCLC, IFTAP, ARNT2, SLC2A12, RBBP9, SERPINF2, ZNF317, TYR, BTC, ABHD14B, GYG2, ST3GAL4, CTNNAL1, DAD1, MOCS1, AARSD1, MED31, CTD-2369P2.12, FAM13A,
PIGU, APH1A, LMBRD1, SLC13A3, DHRS3, REEP5, TYRP1, DRAM2, CCDC159, CD276, CCDC97, CLTRN, TMEM255A, SEC24C, COMMD6, PRSS33, STT3B, TGIF2-RAB5IF, GPR143, SOX10, DIPK1A, ABHD4, CTC-448F2.6, ZFAND5, ELAC1,
TMEM109, AC016582.2, FLRT3, CLYBL, CTBS, TRAPPC2B, IL17RD, PRKCQ, CYYR1, TRAPPC3, GSX2, LHFPL6, TMEM51, NMRK2, YIPF1, LRRC20, HSDL2, CYP27A1, CSTB, MAGED1, KLHDC10, CDO1, INPP5K, VIPAS39, SH3BGRL,
COX4I2, OCA2, SLC5A6, DRG2, TMEM86A, SIAH1, ATP5PBP5, STYXL1, ARMCX6, PITPNA, SURF1, HAND2, HORMAD2, STIM1, DENND1C, GSTK1, IFT52, PSKH1, GPRC5C, TTC23, CLCN2, CDK18, PTK2B, ZDHHC9, SNAP23,
URAHP, VPS33B, DHRSX, RILP, AC011043.1, NSMCE1, RTKN, AKT2, CBX3P7, ARAF, PRDM16, NPC2, SFRP5, PPP1R14A, PRXL2A, CCDC160, MPDU1, RTCB, SLC39A12, PMEL, GMPR2, APP, CD79B, NKPD1, CYB5R2,
GNG5, COQ8B, NOG, ZNRF3, MED11, ELP2, GSTA1, PLTP, RPL9P8, COMMD2, BCO1, TPRN, APLN, TRIM47, DVL3, ZMYND15, HACL1, AP1S2, BMF, CSF1R, BTN2A2, ATP5MC3, P4HA1, AC005682.6, UNC13D,
CCDC33, LRRC75A, SREBF1, TXNDC11, PPFIBP2, BDH2, BAIAP2L2, CABCOCO1, PFDN5, OR7E29P, SLC24A5, CILP2, SEC11A, ITPKB, RCCD1, ABR, RPS4X, FOLR1, CTC-559E9.6, TMEM205, CDKN1C, TMEM139, ENPP2, PGBD3, CPZ,
SHISA5, C17orf107, KAT14, LIPE, RPL23, DHX40, CAPN3, MITF, GYS1, MYRF, MRPS18A, UAP1L1, KLK11, PPIB, MAN2A1, PBX3, PHF23, ENTPD8, IST1, ARMCX5, SLC16A1, ACY1, NAGA, PPP2R5A, SLC25A17

Transcription factor: ZNF18 (zinc finger protein 18)
